Disease: Brittle diabetes
Species: Homo sapiens
Database: DisGeNET, curated associations
UMLS: C0342302
Class: Disease or Syndrome

Associated genes (44):
- INS (insulin): score 0.50; CTD; 1 papers
- CAT (catalase): score 0.30; CTD; 1 papers
- CD69 (CD69 molecule): score 0.30; CTD; 1 papers
- CHRM2 (cholinergic receptor muscarinic 2): score 0.30; CTD; 1 papers
- CP (ceruloplasmin): score 0.30; CTD; 1 papers
- CRP (C-reactive protein): score 0.30; CTD; 1 papers
- CTSH (cathepsin H): score 0.30; CTD; 1 papers
- DDIT3 (DNA damage inducible transcript 3): score 0.30; CTD; 1 papers
- HLA-DQA1 (major histocompatibility complex, class II, DQ alpha 1): score 0.30; CTD; 1 papers
- HLA-DQB1 (major histocompatibility complex, class II, DQ beta 1): score 0.30; CTD; 1 papers
- HLA-DRB1 (major histocompatibility complex, class II, DR beta 1): score 0.30; CTD; 1 papers
- HP (haptoglobin): score 0.30; CTD; 1 papers
- HSD11B2 (hydroxysteroid 11-beta dehydrogenase 2): score 0.30; CTD; 1 papers
- IFNG (interferon gamma): score 0.30; CTD; 1 papers
- IGF1 (insulin like growth factor 1): score 0.30; CTD; 1 papers
- IL2RA (interleukin 2 receptor subunit alpha): score 0.30; CTD; 4 papers
- IL6 (interleukin 6): score 0.30; CTD; 0 papers
- IL10 (interleukin 10): score 0.30; CTD; 1 papers
- ITPR3 (inositol 1,4,5-trisphosphate receptor type 3): score 0.30; CTD; 0 papers
- KCNJ11 (potassium inwardly rectifying channel subfamily J member 11): score 0.30; CTD; 1 papers
- NOS1 (nitric oxide synthase 1): score 0.30; CTD; 1 papers
- NOS3 (nitric oxide synthase 3): score 0.30; CTD; 1 papers
- PAX4 (paired box 4): score 0.30; CTD; 0 papers
- PRKCQ (protein kinase C theta): score 0.30; CTD; 1 papers
- CCL20 (C-C motif chemokine ligand 20): score 0.30; CTD; 1 papers
- SLC11A1 (solute carrier family 11 member 1): score 0.30; CTD; 1 papers
- STAT3 (signal transducer and activator of transcription 3): score 0.30; CTD; 1 papers
- ABCC8 (ATP binding cassette subfamily C member 8): score 0.30; CTD; 1 papers
- HNF1A (HNF1 homeobox A): score 0.30; CTD; 0 papers
- TNF (tumor necrosis factor): score 0.30; CTD; 1 papers
- TYK2 (tyrosine kinase 2): score 0.30; CTD; 1 papers
- AIFM1 (apoptosis inducing factor mitochondria associated 1): score 0.30; CTD; 1 papers
- SH2B3 (SH2B adaptor protein 3): score 0.30; CTD; 1 papers
- CLEC16A (C-type lectin domain containing 16A): score 0.30; CTD; 2 papers
- PTPN22 (protein tyrosine phosphatase non-receptor type 22): score 0.30; CTD; 2 papers
- FGF21 (fibroblast growth factor 21): score 0.30; CTD; 1 papers
- IL19 (interleukin 19): score 0.30; CTD; 1 papers
- IL20 (interleukin 20): score 0.30; CTD; 1 papers
- SLC29A3 (solute carrier family 29 member 3): score 0.30; CTD; 2 papers
- BACH2 (BACH transcriptional regulator 2): score 0.30; CTD; 1 papers
- C1QTNF6 (C1q and TNF related 6): score 0.30; CTD; 1 papers
- GLIS3 (GLIS family zinc finger 3): score 0.30; CTD; 1 papers
- IL27 (interleukin 27): score 0.30; CTD; 1 papers
- CASP12 (caspase 12 (gene/pseudogene)): score 0.30; CTD; 1 papers
